Organism: Homo sapiens
Source: GenCC gene-disease validity submissions

Genes (1):
- TBC1D24 (TBC1 domain family member 24): limited (autosomal recessive, Ambry Genetics); strong (autosomal recessive, PanelApp Australia) PMID:25719194

Disease: autosomal recessive nonsyndromic hearing loss 86
Identifier: MONDO:0013826
